L-glucuronate reductase activity
Gallus gallus, Gene Ontology annotations

Catalysis of the reaction: L-gulonate + NADP+ = D-glucuronate + H+ + NADPH.

Identifier: GO:0047939
Synonyms: glucuronate reductase activity
Parent terms: is a oxidoreductase activity, acting on the CH-OH group of donors, NAD or NADP as acceptor
Aspect: molecular function
Evidence codes: IEA electronic annotation

Genes annotated directly (1):
- AKR1A1 (aldo-keto reductase family 1 member A1): enables, IEA
